NF2
Homo sapiens, Harmonizome dataset Pathway Commons Protein-Protein Interactions

neurofibromin 2 (merlin). This gene encodes a protein that is similar to some members of the ERM (ezrin, radixin, moesin) family of proteins that are thought to link cytoskeletal components with proteins in the cell membrane. This gene product has been shown to interact with cell-surface proteins, proteins involved in cytoskeletal dynamics and proteins involved in regulating ion transport. This gene is expressed at high levels during embryonic development; in adults, significant expression is found in Schwann cells, meningeal cells, lens and nerve. Mutations in this gene are associated with neurofibromatosis type II which is characterized by nervous system and skin tumors and ocular abnormalities. Two predominant isoforms and a number of minor isoforms are produced by alternatively spliced transcripts. [provided by RefSeq, Jul 2008] (NCBI Entrez Gene Database, 4771)

Link: http://www.ncbi.nlm.nih.gov/gene/4771
Set type: interacting protein
Association: protein-protein associations from low-throughput or high-throughput protein-protein interaction data
Measurement: association by data aggregation

Genes (566):
PATJ, VPS18, DCTN2, PLIN3, RAB35, ARHGAP18, RBX1, SCAMP2, CHMP6, DGKQ, EXOC3, WWC1, SNX5, YKT6, RRAS, MAP2K2, SOS1, SACM1L, STEAP3, DYNC1LI1, PDS5B, SHD, STAT1, GDI2, SCFD2,
RAB9A, PYGO2, GBA1, CDC23, DYNLL1, DNAJA1, FOXK2, CDC42BPB, EGFR, LEMD3, ANKFY1, TGFBRAP1, TRAPPC10, SYK, PSMD9, SEC22B, DTNBP1, STARD7, SH3GL2, TNK1, TAP2, ZWILCH, RB1, SNX27, BLOC1S4,
ABI1, SEPTIN9, EPHB2, PARD3, MPDZ, LSG1, UNC93B1, CDK11A, VAPA, CPVL, TRAPPC14, PICK1, ACSF2, MYO6, EPB41L5, CALR, TLN1, PPP2R2A, ARHGAP1, ERGIC1, GADD45GIP1, LONP2, SH3GLB2, NAPG, RMND1,
GOLGA7, DDB1, SNX9, AKT1, TBC1D17, RANGAP1, BAG3, PTP4A1, ANXA6, ANAPC7, RANBP1, AP3M1, RAB5A, VPS36, ARHGEF2, OSBP, PACSIN2, FERMT1, AP2A1, NKIRAS2, COPB1, AP1S1, LYN, NAGLU, NHERF2,
ARAF, ARFGEF1, RAB20, ARL8B, ATP6V1D, MOB1B, ZRANB2, URGCP, EZR, DYNC1LI2, PPP1CA, NCSTN, KNTC1, RAB8A, DCAF1, DOCK5, HIP1R, PDZD8, ARHGAP8, ARHGEF1, DYNLL2, SCAMP3, ARFGEF2, NIN, GOSR1,
TBC1D1, EXOC1, PHLDA2, MAP3K11, SMAD4, PTK2B, ATP6V0C, LAMTOR3, RPS6KA1, STAT3, CUL4A, STAT5B, SH3BP1, HSPA5, BNIP1, RAB25, GRTP1, PRKDC, VPS35, MON2, SDCBP, SEC61B, RHEB, TSC1, RAPGEF2,
EXOC2, SNX12, SNTB2, SEC61A1, ARHGEF10L, STK39, SEPTIN7, ERBIN, RAC1, GTPBP1, RSU1, RINT1, TELO2, ARL6IP1, SNX14, CHP1, FGD3, TRAPPC5, RIC8A, RUFY1, COPE, CDC42BPG, CUX1, YWHAH, GNA11,
FASN, ARF6, CASK, PLEK2, SNAPIN, ERBB3, UBC, NME2, GPS1, PTK2, GSK3B, SLC30A9, DYNC1I2, RALB, CDC42SE2, SGK3, ARL15, PAK2, VPS28, GPRC5A, ROCK1, PTPN9, SPC25, MTOR, ITGB1,
CISD2, PSEN1, ANXA9, ARCN1, ARL2, SCLT1, VPS29, ATR, NRAS, GM2A, ACAP2, RRAS2, YWHAG, COPB2, GOLIM4, RAB1A, TRAPPC4, GAPVD1, PIK3R1, MOSPD2, YWHAB, PDS5A, WBP2, PTPN1, AP3S1,
CIB1, ARHGEF26, PPM1B, RPS6KA5, SNX1, FNBP1L, ERP44, VTA1, WDFY1, STX12, TRAPPC9, AMOTL2, STK38, CLN5, SNRPD2, STX5, EXOC8, TRAPPC3, SNAP29, JAK1, SEPTIN2, CCNB1IP1, EHD1, STAT5A, HTT,
HOOK1, UIMC1, SNX6, ATP5IF1, HAX1, NEU1, NSF, DYNLRB1, CD44, VRK1, TAOK1, CLASP2, MAD2L1, NEK9, RAPGEF6, GOPC, TTC19, ATP6V1A, PRKAB1, SNX2, TAP1, OXSR1, CALM1, OSBPL8, STX7,
TRIM28, GBF1, AMOTL1, HSPA1L, FIG4, ARHGAP32, AGAP2, MAPK14, HAUS1, MCM2, STX3, VPS16, RAB13, AP2A2, DNM1L, YWHAZ, GOSR2, CPLX1, GOLT1B, RHOA, VPS37B, MAPK8, STX17, WASHC5, SEPTIN8,
TBC1D15, YWHAQ, AP2M1, VPS11, STAT6, PIK3R4, RAB1B, YWHAE, TP53BP2, RHOT1, MYOF, ERLIN2, PSMC3, VPS52, STOML2, SH3GLB1, MYBPC2, CDK5, SMC4, NCAPG, HOOK2, USO1, MAPK3, ARHGAP17, SNX8,
LIN7C, RHOT2, NHERF1, KIF5B, CHEK1, IRF9, TBC1D9B, SCHIP1, SNAP23, USP9X, MAP2K3, KLC1, PSAP, PALS1, SCARB2, RAP2B, HGS, LAMP2, TAGLN2, GTPBP4, ADRM1, SNX15, NAAA, SNX4, RAP1A,
KLC4, SIGMAR1, RAB5B, RALA, TTI1, CTSA, APPL2, PAK1, EPB41L2, FOXK1, RAB7A, XPO7, STAM, SMAD2, RPS6KA3, KLC2, CSNK2A2, BCAP31, TJP2, ATP6V1C2, BIN1, RALGDS, LAMP1, STXBP3, SH2D3A,
EXOC4, PGAM5, REPS1, WLS, ARFRP1, RAB43, GOLPH3L, ELMO3, COPZ1, DLG1, GALC, VAPB, PRKAA1, NEDD4L, STXBP2, HSPH1, USE1, HSPA8, CKAP5, SNX7, UBD, SMC3, PITPNA, PCTP, ATG3,
SMC1A, TARBP2, DNAJA2, ITPK1, ERGIC2, SEPTIN10, GNAQ, PRKAR2A, COG4, SEPTIN11, LATS1, PXN, HSPA4, VPS25, CLTA, AP3B1, WDFY3, DIAPH1, EXPH5, TUBGCP2, LANCL1, VPS39, VPS33B, VAC14, RIN1,
RPS6KA4, MAP1S, DUSP3, PCYOX1, PRKAG1, PLEKHA1, NEDD1, SNX13, PDLIM7, MCMBP, RAB2A, NRF1, CCDC85C, NAPA, CTNNB1, TMED1, KIF11, RIT1, SFT2D2, ILK, ATP6V1H, MAPKAPK2, TSG101, SGSM3, CLPB,
HADHA, SCAMP4, WASHC4, RAP1GDS1, XPO1, PRKACA, IST1, PHLDA3, VPS33A, RAB21, SNX3, AMOT, CDK1, ZFPL1, SPTBN1, ACAD11, HYOU1, RAB3GAP2, PLEKHF2, FGD4, GOLPH3, PPP2R1B, TAOK3, TM9SF1, SNF8,
NF1, VPS45, COG3, ZW10, MPP7, HLA-B, STX4, EXOC6, SEL1L, SELENBP1, TBC1D10B, FLII, YAP1, BLOC1S2, MAPK1, PPT1, ARL5A, PDCD4, DOP1B, PLA2G4A, TUBA1C, LIN7A, BAIAP2, SCAMP1, KHDRBS1,
EXOC5, CSNK1D, DOCK1, SEC31A, AGK, TBC1D4, PTPN14, CDC42, RHOF, MAP2K4, RABL2A, ARAP3, YIF1A, ATP6V1E1, RHOG, ERBB2, PMF1, MAPK13, MED28, WASH2P, VPS26A, CDIPT, ECSIT, MVB12A, PPP1R8,
XPOT, HSPA4L, STUB1, VAMP3, NEK6, SKP1, OSBPL11, MVP, TXLNA, TEAD3, STX18, BLOC1S1, PITPNM1, AP2B1, EXOC7, OSBPL3, RAB18, SNX17, XPO4, SCYL1, ABR, ATP6V1B2, RIF1, PTPN6, EHD4,
VPS51, SDF4, CLCN7, NIBAN2, CAB39, AP3D1, SYNJ2BP, KDM1A, VASP, TNFAIP8, HAUS3, LRBA, NUDC, COG5, HIP1, SEC61G
